AC1O52RZ
Homo sapiens, DSigDB

Evidence: PubChem bioassay activity

Targets (12):
- GFER (growth factor, augmenter of liver regeneration)
- POLK (DNA polymerase kappa): Potency 19.9526 uM
- POLH (DNA polymerase eta): Potency 3.1623 uM; Potency 19.0115 uM
- RACGAP1 (Rac GTPase activating protein 1): IC50 42.94 uM
- POLB (DNA polymerase beta): Potency 4.4668 uM
- PSIP1 (PC4 and SRSF1 interacting protein 1): IC50 0.19673 uM; IC50 1.547 uM
- APOBEC3G (apolipoprotein B mRNA editing enzyme catalytic subunit 3G): Average IC50 12.66 uM
- RIN1 (Ras and Rab interactor 1)
- POLI (DNA polymerase iota): Potency 10.0 uM; Potency 42.2841 uM
- L3MBTL1 (L3MBTL histone methyl-lysine binding protein 1): Potency 15.8489 uM
- ABL1 (ABL proto-oncogene 1, non-receptor tyrosine kinase)
- DLD (dihydrolipoamide dehydrogenase)
